MP_DECREASED_PRURITUS
Mus musculus, MSigDB 2026.2.Mm, Mammalian Phenotype Ontology

absence or decreased intensity of an uncomfortable sensation resulting from irritation of the skin or mucous membranes that evokes the desire or reflex to rub or scratch

Exact source: MP:0010073

Members (7):
- Naaa (N-acylethanolamine acid amidase)
- Tac2 (tachykinin 2)
- Mrgprx1 (MAS-related GPR, member X1)
- Trpv1 (transient receptor potential cation channel, subfamily V, member 1)
- Il31 (interleukin 31)
- Scn11a (sodium channel, voltage-gated, type XI, alpha)
- Entpd3 (ectonucleoside triphosphate diphosphohydrolase 3)
